Gene set: negative regulation of systemic arterial blood pressure
Species: Homo sapiens
Database: Harmonizome dataset GO Biological Process Annotations
Description: The process that reduces the force with which blood travels through the systemic arterial circulatory system. (Gene Ontology, GO_0003085)
Link: http://amigo.geneontology.org/amigo/term/GO:0003085
Set type: biological process
Association: gene-biological process associations from curated gene annotations
Measurement: association by literature curation

Genes (12):
- ADRB1 (adrenoceptor beta 1)
- ADRB2 (adrenoceptor beta 2)
- ADRB3 (adrenoceptor beta 3)
- AGTR2 (angiotensin II receptor type 2)
- BBS4 (Bardet-Biedl syndrome 4)
- BMPR2 (bone morphogenetic protein receptor type 2)
- IER3 (immediate early response 3)
- KCNK6 (potassium two pore domain channel subfamily K member 6)
- NEDD4L (NEDD4 like E3 ubiquitin protein ligase)
- NPPA (natriuretic peptide A)
- PRCP (prolylcarboxypeptidase)
- SOD2 (superoxide dismutase 2)
